Neural cells, NA
Mus musculus, singleCellBase

Subtypes: Post-mitotic neurons
Papers: Mitigating Antagonism between Transcription and Proliferation Allows Near-Deterministic Cellular Reprogramming
Tissue: NA

Markers, PMID 31523028 (1):
Map2
